Gene list: Beta Islet Cell CL0000169
Species: Homo sapiens
Database: Enrichr library Azimuth Cell Types 2021
Set type: marker genes of a cell type
Resource: https://azimuth.hubmapconsortium.org/

Genes (10):
GSN DLK1 C12orf75 HADH NPTX2 INS-IGF2 IAPP INS ADCYAP1 G6PC2
